Drugs and their targets in the Therapeutic Target Database (DSigDB)
Organism: Homo sapiens

CHEMBL382369: inhibitor of MC3R
CHEMBL398664: inhibitor of MC3R
CHEMBL438744: inhibitor of MC3R, MC1R
CHEMBL253789: inhibitor of MC3R, MC1R
CHEMBL203602: inhibitor of MC3R, MC1R
CHEMBL267492: inhibitor of MC4R
Hexadecanoic acid, 16-hydroxy-, methyl ester: antagonist of MC4R
CHEMBL397413: inhibitor of MC4R
CHEMBL211131: inhibitor of MC4R
NDP-alpha-MSH: inhibitor of MC4R
Setmelanotide: agonist of MC4R; drug s of MC4R
DCL000074: agonist of MC4R; drug s of MC4R
CHEMBL379959: inhibitor of MC4R
CHEMBL379531: inhibitor of MC4R
CHEMBL379627: inhibitor of MC4R
CHEMBL413226: inhibitor of MC4R
CHEMBL203170: inhibitor of MC4R
CHEMBL195009: inhibitor of MC4R
Amlintide: agonist of MC4R
CHEMBL40711: inhibitor of MC4R
CHEMBL264132: inhibitor of MC4R
CHEMBL438596: inhibitor of MC4R
CHEMBL501642: inhibitor of MC4R
CHEMBL264120: inhibitor of MC4R
CHEMBL253574: inhibitor of MC4R
CHEMBL362985: inhibitor of MC4R
1-benzyl-4-methylpiperazine: inhibitor of MC4R
DPR000100: agonist of MC4R; drug s of MC4R
Relistor: agonist of MC4R; drug s of MC4R
CHEMBL194552: inhibitor of MC4R, MC1R
CHEMBL410672: inhibitor of MC4R, MC1R
CHEMBL50056: inhibitor of MC4R, MC1R
MK-10: inhibitor of MC4R, MC3R
CHEMBL409144: inhibitor of MC4R, MC3R
alpha-Melanotropin (ox): inhibitor of MC4R, MC3R
CHEMBL380638: inhibitor of MC4R, MC3R
CHEMBL203760: inhibitor of MC4R, MC3R
CHEMBL383250: inhibitor of MC4R, MC3R
CHEMBL427205: inhibitor of MC4R, MC3R
radicicol: multitarget of MC4R, MC3R; agonist of MC4R, MC3R; drug s of MC4R, MC3R
